# regulation of mesenchymal stem cell differentiation

Organism: Rattus norvegicus
Source: Gene Ontology annotations
Aspect: biological process
Evidence codes: IEA electronic annotation; IMP mutant phenotype; ISO sequence orthology; ISS sequence or structural similarity

Any process that modulates the frequency, rate or extent of mesenchymal stem cell differentiation.

Genes annotated directly (5):
- Fzd1 (frizzled class receptor 1): involved in, ISO
- Slc4a11 (solute carrier family 4 member 11): involved in, IEA; ISO
- Wnt3 (Wnt family member 3): involved in, ISO
- Pdgfra (platelet derived growth factor receptor alpha): involved in, ISS; ISO
- Mir21 (microRNA 21): involved in, IMP PMID:27798620

Further genes annotated to more specific terms (8):
Gsk3b Ltbp3 Mir154 Nr6a1 Rest Sox5 Sox6 Sox9

Identifier: GO:2000739
Parent terms: is a regulation of stem cell differentiation
Regulates: regulates mesenchymal stem cell differentiation
Child terms with annotated genes: negative regulation of mesenchymal stem cell differentiation (3); positive regulation of mesenchymal stem cell differentiation (5); regulation of amniotic stem cell differentiation (1)
